Organism: Caenorhabditis elegans
Source: Alliance of Genome Resources disease annotations
Evidence codes: IEA electronic annotation

Associated genes (2):
- mbl-1 (Muscleblind-like protein): implicated via orthology, IEA based on mbl (Dme)
- K08D12.3 (CCHC-type domain-containing protein): implicated via orthology, IEA based on CNBP (Dme), CNBP (Hsa), GIS2 (Sce)

Disease: myotonic dystrophy type 2
A myotonic disease that is characterized by myotonia and progressive, proximal muscle wasting and weakness affecting the skeletal and smooth muscles of the neck, shoulders, elbows and hips and has material basis in the autosomal dominant inheritance of the CNBP (ZNF9) gene containing an expansion of a CCTG repeat in intron one.
Identifier: DOID:0050759
Synonyms: proximal myotonic dystrophy; proximal myotonic myopathy; Ricker disease; Ricker syndrome
Parent terms: is a myotonic disease
